Set: HSBP1
Species: Homo sapiens
Database: Harmonizome dataset Pathway Commons Protein-Protein Interactions
Description: heat shock factor binding protein 1. The heat-shock response is elicited by exposure of cells to thermal and chemical stress and through the activation of HSFs (heat shock factors) results in the elevated expression of heat-shock induced genes. Heat shock factor binding protein 1 (HSBP1), is a 76-amino-acid protein that binds to heat shock factor 1(HSF1), which is a transcription factor involved in the HS response. During HS response, HSF1 undergoes conformational transition from an inert non-DNA-binding monomer to active functional trimers. HSBP1 is nuclear-localized and interacts with the active trimeric state of HSF1 to negatively regulate HSF1 DNA-binding activity. Overexpression of HSBP1 in mammalian cells represses the transactivation activity of HSF1. When overexpressed in C.elegans HSBP1 has severe effects on survival of the animals after thermal and chemical stress consistent with a role of HSBP1 as a negative regulator of heat shock response. [provided by RefSeq, Jul 2008] (NCBI Entrez Gene Database, 3281)
Link: http://www.ncbi.nlm.nih.gov/gene/3281
Set type: interacting protein
Association: protein-protein associations from low-throughput or high-throughput protein-protein interaction data
Measurement: association by data aggregation

Genes (77):
- ATG13 (autophagy related 13)
- ATG16L1 (autophagy related 16 like 1)
- B2M (beta-2-microglobulin)
- C9orf72 (C9orf72-SMCR8 complex subunit)
- COG5 (component of oligomeric golgi complex 5)
- COG7 (component of oligomeric golgi complex 7)
- CORO1C (coronin 1C)
- CSTB (cystatin B)
- E2F4 (E2F transcription factor 4)
- E2F5 (E2F transcription factor 5)
- EIF4A1 (eukaryotic translation initiation factor 4A1)
- EIF4H (eukaryotic translation initiation factor 4H)
- EXOC3 (exocyst complex component 3)
- EXOC4 (exocyst complex component 4)
- FOLR1 (folate receptor alpha)
- GNAI2 (G protein subunit alpha i2)
- GNG12 (G protein subunit gamma 12)
- GOLGA4 (golgin A4)
- H4C6 (H4 clustered histone 6)
- HDAC3 (histone deacetylase 3)
- HNRNPA2B1 (heterogeneous nuclear ribonucleoprotein A2/B1)
- HSF1 (heat shock transcription factor 1)
- HSPA1B (heat shock protein family A (Hsp70) member 1B)
- HSPA4 (heat shock protein family A (Hsp70) member 4)
- LIN37 (lin-37 DREAM MuvB core complex component)
- LIN52 (lin-52 DREAM MuvB core complex component)
- LIN54 (lin-54 DREAM MuvB core complex component)
- LIN9 (lin-9 DREAM MuvB core complex component)
- LONP2 (lon peptidase 2, peroxisomal)
- MAP4 (microtubule associated protein 4)
- MISP (mitotic spindle positioning)
- MYBL1 (MYB proto-oncogene like 1)
- MYBL2 (MYB proto-oncogene like 2)
- NCOR1 (nuclear receptor corepressor 1)
- NFS1 (NFS1 cysteine desulfurase)
- NPM1 (nucleophosmin 1)
- NSFL1C (NSFL1 cofactor)
- PARK7 (Parkinsonism associated deglycase)
- PDAP1 (PDGFA associated protein 1)
- PKM (pyruvate kinase M1/2)
- PLK1 (polo like kinase 1)
- POC1A (POC1 centriolar protein A)
- POC1B (POC1 centriolar protein B)
- PPP1R12A (protein phosphatase 1 regulatory subunit 12A)
- PRDX5 (peroxiredoxin 5)
- RAI14 (retinoic acid induced 14)
- RB1CC1 (RB1 inducible coiled-coil 1)
- RBBP4 (RB binding protein 4, chromatin remodeling factor)
- RBL2 (RB transcriptional corepressor like 2)
- RBMX (RNA binding motif protein X-linked)
- RPA1 (replication protein A1)
- RPA2 (replication protein A2)
- RPLP2 (ribosomal protein lateral stalk subunit P2)
- RRBP1 (ribosome binding protein 1)
- SAFB (scaffold attachment factor B)
- SAFB2 (scaffold attachment factor B2)
- SH3GL1 (SH3 domain containing GRB2 like 1, endophilin A2)
- SLC4A2 (solute carrier family 4 member 2)
- SMCR8 (SMCR8-C9orf72 complex subunit)
- SPECC1 (sperm antigen with calponin homology and coiled-coil domains 1)
- SQSTM1 (sequestosome 1)
- SRP9 (signal recognition particle 9)
- STOM (stomatin)
- TAF1 (TATA-box binding protein associated factor 1)
- TBK1 (TANK binding kinase 1)
- TBL1XR1 (TBL1X/Y related 1)
- TFDP1 (transcription factor Dp-1)
- TFDP2 (transcription factor Dp-2)
- TMOD3 (tropomodulin 3)
- TPM1 (tropomyosin 1)
- TPM2 (tropomyosin 2)
- TRIM33 (tripartite motif containing 33)
- UBC (ubiquitin C)
- ULK1 (unc-51 like autophagy activating kinase 1)
- VCP (valosin containing protein)
- WASHC3 (WASH complex subunit 3)
- WDR41 (WD repeat domain 41)
